increased vasoconstriction
Mus musculus (genes given as human orthologs), Harmonizome dataset MPO Gene-Phenotype Associations

greater ability to constrict the nonstriated, involuntary muscle tissue of the blood vessels (Mammalian Phenotype Ontology, MP_0003025)

Link: http://www.informatics.jax.org/searches/Phat.cgi?id=MP:0003025
Set type: phenotype
Association: gene-phenotype associations from phenotyping studies of knockout mice
Measurement: association by various assays depending on phenotype

Genes (18):
- AGTR2 (angiotensin II receptor type 2)
- APEX1 (apurinic/apyrimidinic endodeoxyribonuclease 1)
- APPL1 (adaptor protein, phosphotyrosine interacting with PH domain and leucine zipper 1)
- BMAL1 (basic helix-loop-helix ARNT like 1)
- BMPR2 (bone morphogenetic protein receptor type 2)
- CACNA1H (calcium voltage-gated channel subunit alpha1 H)
- COL3A1 (collagen type III alpha 1 chain)
- DDAH1 (dimethylarginine dimethylaminohydrolase 1)
- ESR2 (estrogen receptor 2)
- HPRT1 (hypoxanthine phosphoribosyltransferase 1)
- IL10 (interleukin 10)
- KCNMB1 (potassium calcium-activated channel subfamily M regulatory beta subunit 1)
- LEPR (leptin receptor)
- NOS3 (nitric oxide synthase 3)
- PDC (phosducin)
- PTGER2 (prostaglandin E receptor 2)
- RGS2 (regulator of G protein signaling 2)
- TRPC6 (transient receptor potential cation channel subfamily C member 6)
